sperm individualization
Canis lupus familiaris, Gene Ontology annotations

The resolution of the male germline syncytium or cyst into individual gametes by packaging each spermatid into its own plasma membrane.

Identifier: GO:0007291
Parent terms: is a developmental process involved in reproduction; is a cellularization; part of spermatid development
Aspect: biological process
Evidence codes: IBA biological aspect of ancestor; IEA electronic annotation

Genes annotated directly (2):
- SPEM1 (spermatid maturation 1): involved in, IBA; IEA
- CFAP20 (cilia and flagella associated protein 20): involved in, IBA
